Organism: Sus scrofa
Source: Gene Ontology annotations
Aspect: molecular function
Evidence codes: IBA biological aspect of ancestor; IEA electronic annotation

Genes annotated directly (2):
- CCR1: enables, IBA; IEA
- CCR2: enables, IEA

GO term: chemokine (C-C motif) ligand 7 binding
Binding to chemokine (C-C motif) ligand 7.
Identifier: GO:0035717
Synonyms: CCL7 binding
Parent terms: is a C-C chemokine binding
